Amolops sp. 'jingdongensis': curated Gene Ontology annotations
Source: UniProt-GOA
Evidence codes: EXP inferred from experiment; IDA direct assay; ISS sequence or structural similarity

extracellular region (cellular component, GO:0005576)
- G3F828 (Palustrin-2AJ2): located in, IDA PMID:21816202
- G3ETQ2 (Jindongenin-1a): located in, IDA PMID:21816202
- G3ETQ3 (Palustrin-2AJ1): located in, IDA PMID:21816202
- K7ZGS2 (Jingdongin-1): located in, EXP PMID:22828809

defense response to Gram-negative bacterium (biological process, GO:0050829)
- G3F828: involved in, ISS PMID:21816202
- G3ETQ2: involved in, IDA PMID:21816202
- G3ETQ3: involved in, IDA PMID:21816202

defense response to Gram-positive bacterium (biological process, GO:0050830)
- G3F828: involved in, ISS PMID:21816202
- G3ETQ2: involved in, IDA PMID:21816202
- G3ETQ3: involved in, IDA PMID:21816202

defense response to fungus (biological process, GO:0050832)
- G3ETQ2: involved in, IDA PMID:21816202

hemolysis in another organism (biological process, GO:0044179)
- G3F828: involved in, ISS PMID:21816202
- G3ETQ2: involved in, IDA PMID:21816202
- G3ETQ3: involved in, IDA PMID:21816202

killing of cells of another organism (biological process, GO:0031640)
- G3F828: involved in, ISS PMID:21816202
- G3ETQ2: involved in, IDA PMID:21816202
- G3ETQ3: involved in, IDA PMID:21816202
